regulation of aerobic respiration
Homo sapiens, miEAA, miRPathDB GO Biological process mature

microRNAs (6):
- hsa-miR-935
- hsa-miR-145-5p
- hsa-miR-210-3p
- hsa-miR-641
- hsa-miR-3617-5p
- hsa-miR-18a-5p
